Smarcb1
Mus musculus, miEAA, miRTarBase mature

microRNAs (3):
- mmu-miR-1a-3p
- mmu-miR-124-3p
- mmu-miR-206-3p
